# negative regulation of macrophage activation (GO:0043031)

Organism: Mus musculus
Source: miEAA, GO Annotations indirect mature

microRNAs (10):
mmu-miR-155-5p, mmu-miR-185-5p, mmu-miR-1897-3p, mmu-miR-190a-5p, mmu-miR-324-3p, mmu-miR-3473a, mmu-miR-409-3p, mmu-miR-684, mmu-miR-712-5p, mmu-miR-882
